Disease: bronchopneumonia
Species: Mus musculus
Database: Rat Genome Database disease ontology annotations
Description: A pneumonia involving inflammation of lungs that begins in the terminal bronchioles, which become clogged with thick mucus that forms consolidated patches in adjacent lobules. It is caused by bacteria and viruses.
Identifier: DOID:12375
Synonyms: Bronchial Pneumonia; Bronchial Pneumonias; Bronchopneumonias; chest infection - bronchopneumonia; lobular pneumonia
Parent terms: is a bronchial disease; is a pneumonia
Evidence codes: IMP mutant phenotype; ISO sequence orthology

Genes annotated directly (3):
- Ccl5 (C-C motif chemokine ligand 5): ISO PMID:20350425
- Cxcr2 (C-X-C motif chemokine receptor 2): disease progression, IMP PMID:21356370
- Mbl2 (mannose-binding lectin (protein C) 2): ISO PMID:19804807
